Organism: Drosophila melanogaster
Source: Gene Ontology annotations
Aspect: molecular function
Evidence codes: IBA biological aspect of ancestor

Genes annotated directly (1):
- mfrn (mitoferrin): enables, IBA

GO term: ferrous iron transmembrane transporter activity
Enables the transfer of ferrous iron (Fe(II) or Fe2+) ions from one side of a membrane to the other.
Identifier: GO:0015093
Parent terms: is a iron ion transmembrane transporter activity
